# LINC00333

Organism: Homo sapiens
Source: Enrichr library lncHUB lncRNA Co-Expression
Set type: genes whose expression correlates most with the named gene across public RNA-seq samples
Resource: https://amp.pharm.mssm.edu/lnchub/

Genes (100):
- ANGPT1 (angiopoietin 1)
- ANKRD20A4P (ankyrin repeat domain 20 family member A4, pseudogene)
- ARMCX2 (armadillo repeat containing X-linked 2)
- ATP8A1 (ATPase phospholipid transporting 8A1)
- B4GALT6 (beta-1,4-galactosyltransferase 6)
- BAHCC1 (BAH domain and coiled-coil containing 1)
- BAZ2B (bromodomain adjacent to zinc finger domain 2B)
- C3orf80 (chromosome 3 open reading frame 80)
- CBLB (Cbl proto-oncogene B)
- CC2D2B (coiled-coil and C2 domain containing 2B)
- CD38 (CD38 molecule)
- CD96 (CD96 molecule)
- CERKL (CERK like autophagy regulator)
- CHST12 (carbohydrate sulfotransferase 12)
- CLEC12B (C-type lectin domain family 12 member B)
- CNTRL (centriolin)
- COL24A1 (collagen type XXIV alpha 1 chain)
- COL25A1 (collagen type XXV alpha 1 chain)
- CYRIA (CYFIP related Rac1 interactor A)
- DCAF12L2 (DDB1 and CUL4 associated factor 12 like 2)
- DLX1 (distal-less homeobox 1)
- DLX2 (distal-less homeobox 2)
- DOCK11 (dedicator of cytokinesis 11)
- EIF4G3 (eukaryotic translation initiation factor 4 gamma 3)
- EPM2AIP1 (EPM2A interacting protein 1)
- GAB3 (GRB2 associated binding protein 3)
- GOLGA8H (golgin A8 family member H)
- GOLGA8N (golgin A8 family member N)
- GOLGA8O (golgin A8 family member O)
- GOLGA8Q (golgin A8 family member Q)
- GOLGA8R (golgin A8 family member R)
- GOLGA8S (golgin A8 family member S)
- GOLGA8T (golgin A8 family member T)
- GPR135 (G protein-coupled receptor 135)
- GPR174 (G protein-coupled receptor 174)
- GRIFIN (galectin-related inter-fiber protein)
- HERC2 (HECT and RLD domain containing E3 ubiquitin protein ligase 2)
- HLX (H2.0 like homeobox)
- IGFBP6 (insulin like growth factor binding protein 6)
- INPP5J (inositol polyphosphate-5-phosphatase J)
- ITGA4 (integrin subunit alpha 4)
- ITM2A (integral membrane protein 2A)
- KLHL33 (kelch like family member 33)
- LIPJ (lipase family member J)
- LPAR1 (lysophosphatidic acid receptor 1)
- LPAR4 (lysophosphatidic acid receptor 4)
- LPCAT2 (lysophosphatidylcholine acyltransferase 2)
- LRRC2 (leucine rich repeat containing 2)
- LRRC28 (leucine rich repeat containing 28)
- LRTM3 (leucine rich repeat transmembrane protein 3)
- MED12L (mediator complex subunit 12L)
- MYCBP2 (MYC binding protein 2)
- NAA16 (N-alpha-acetyltransferase 16, NatA auxiliary subunit)
- OR13C2 (olfactory receptor family 13 subfamily C member 2)
- OR13C3 (olfactory receptor family 13 subfamily C member 3)
- OR13C4 (olfactory receptor family 13 subfamily C member 4)
- OR13C5 (olfactory receptor family 13 subfamily C member 5)
- OR13C8 (olfactory receptor family 13 subfamily C member 8)
- OR13C9 (olfactory receptor family 13 subfamily C member 9)
- OR13D1 (olfactory receptor family 13 subfamily D member 1)
- OR13F1 (olfactory receptor family 13 subfamily F member 1)
- OR2W3 (olfactory receptor family 2 subfamily W member 3)
- OR52H1 (olfactory receptor family 52 subfamily H member 1)
- OR52N1 (olfactory receptor family 52 subfamily N member 1)
- OR52N5 (olfactory receptor family 52 subfamily N member 5)
- OR5B21 (olfactory receptor family 5 subfamily B member 21)
- PARP8 (poly(ADP-ribose) polymerase family member 8)
- PBX3 (PBX homeobox 3)
- PDE7A (phosphodiesterase 7A)
- PDE7B (phosphodiesterase 7B)
- PDE8B (phosphodiesterase 8B)
- PPIP5K2 (diphosphoinositol pentakisphosphate kinase 2)
- PRR23E (PRR23 family member E)
- RCBTB1 (RCC1 and BTB domain containing protein 1)
- RTL5 (retrotransposon Gag like 5)
- S100PBP (S100P binding protein)
- S100Z (S100 calcium binding protein Z)
- SCX (scleraxis bHLH transcription factor)
- SEPTIN6 (septin 6)
- SOX11 (SRY-box transcription factor 11)
- SPRING1 (SREBF pathway regulator in golgi 1)
- SPRY2 (sprouty RTK signaling antagonist 2)
- SSBP2 (single stranded DNA binding protein 2)
- ST6GAL2 (ST6 beta-galactoside alpha-2,6-sialyltransferase 2)
- TAS2R10 (taste 2 receptor member 10)
- TAS2R43 (taste 2 receptor member 43)
- TAS2R46 (taste 2 receptor member 46)
- TAS2R7 (taste 2 receptor member 7)
- TAS2R9 (taste 2 receptor member 9)
- TCTN3 (tectonic family member 3)
- TEC (tec protein tyrosine kinase)
- TMEM233 (transmembrane protein 233)
- TRIL (TLR4 interactor with leucine rich repeats)
- TRIM58 (tripartite motif containing 58)
- TSPAN16 (tetraspanin 16)
- TUT4 (terminal uridylyl transferase 4)
- WDR41 (WD repeat domain 41)
- XYLT1 (xylosyltransferase 1)
- ZNF251 (zinc finger protein 251)
- ZRANB2 (zinc finger RANBP2-type containing 2)
